NES
Homo sapiens, Enrichr library BioPlex 2017

Set type: proteins that physically interact with the named protein or belong to its complex
Resource: http://bioplex.hms.harvard.edu/

Genes (12):
- CAPN1 (calpain 1)
- EGR1 (early growth response 1)
- FAM167A (family with sequence similarity 167 member A)
- FERD3L (Fer3 like bHLH transcription factor)
- GFAP (glial fibrillary acidic protein)
- MYF6 (myogenic factor 6)
- MYOG (myogenin)
- NEFM (neurofilament medium chain)
- RSPRY1 (ring finger and SPRY domain containing 1)
- SYNC (syncoilin, intermediate filament protein)
- TCF4 (transcription factor 4)
- VIM (vimentin)
